Disease: glucocorticoid deficiency 2
Species: Xenopus tropicalis
Database: Alliance of Genome Resources disease annotations
Description: A familial glucocorticoid deficiency that has material basis in homozygous mutation in the MRAP gene, encoding melanocortin-2 receptor accessory protein, on chromosome 21q22.
Identifier: DOID:0061242
Synonyms: familial glucocorticoid deficiency 2; FGD2; GCCD2; MRAP-related condition
Parent terms: is a autosomal recessive disease; is a familial glucocorticoid deficiency; is a Adrenal Insufficiency
Evidence codes: IEA electronic annotation

Associated genes (1):
- mrap (melanocortin 2 receptor accessory protein): implicated via orthology, IEA based on MRAP (Hsa), Mrap (Mmu)
